Organism: Homo sapiens
Source: Harmonizome dataset DisGeNET Gene-Disease Associations
Set type: disease
Association: gene-disease associations curated from genetic association studies
Measurement: genetic association by data aggregation from genome-wide association and other genetic association studies

Genes (90):
- ABAT (4-aminobutyrate aminotransferase)
- ABCB1 (ATP binding cassette subfamily B member 1)
- AFG2A (AAA ATPase AFG2A)
- AKT3 (AKT serine/threonine kinase 3)
- ALG13 (ALG13 UDP-N-acetylglucosaminyltransferase subunit)
- APC (APC regulator of Wnt signaling pathway)
- ARC (activity regulated cytoskeleton associated protein)
- ARX (aristaless related homeobox)
- ATG10 (autophagy related 10)
- ATXN2 (ataxin 2)
- BTD (biotinidase)
- C5 (complement C5)
- C5AR1 (complement C5a receptor 1)
- CACNA1C (calcium voltage-gated channel subunit alpha1 C)
- CASK (calcium/calmodulin dependent serine protein kinase)
- CDKL5 (cyclin dependent kinase like 5)
- CRH (corticotropin releasing hormone)
- CRHR1 (corticotropin releasing hormone receptor 1)
- CTNNB1 (catenin beta 1)
- DCX (doublecortin)
- DLX5 (distal-less homeobox 5)
- DNM1 (dynamin 1)
- DPYS (dihydropyrimidinase)
- DYNC1H1 (dynein cytoplasmic 1 heavy chain 1)
- FARS2 (phenylalanyl-tRNA synthetase 2, mitochondrial)
- FBN1 (fibrillin 1)
- FOXG1 (forkhead box G1)
- GABRA1 (gamma-aminobutyric acid type A receptor subunit alpha1)
- GABRB2 (gamma-aminobutyric acid type A receptor subunit beta2)
- GABRB3 (gamma-aminobutyric acid type A receptor subunit beta3)
- GNB1 (G protein subunit beta 1)
- GRIN1 (glutamate ionotropic receptor NMDA type subunit 1)
- GRIN2A (glutamate ionotropic receptor NMDA type subunit 2A)
- GRIN2B (glutamate ionotropic receptor NMDA type subunit 2B)
- HDAC4 (histone deacetylase 4)
- HNRNPU (heterogeneous nuclear ribonucleoprotein U)
- HSD17B4 (hydroxysteroid 17-beta dehydrogenase 4)
- IGF1 (insulin like growth factor 1)
- IRF2BPL (interferon regulatory factor 2 binding protein like)
- ITGA2B (integrin subunit alpha 2b)
- KCNAB2 (potassium voltage-gated channel subfamily A regulatory beta subunit 2)
- KCNJ6 (potassium inwardly rectifying channel subfamily J member 6)
- KCNQ2 (potassium voltage-gated channel subfamily Q member 2)
- KDM2B (lysine demethylase 2B)
- KIF1A (kinesin family member 1A)
- KPNA7 (karyopherin subunit alpha 7)
- LINC02210-CRHR1 (LINC02210-CRHR1 readthrough)
- MAGI2 (membrane associated guanylate kinase, WW and PDZ domain containing 2)
- MBD5 (methyl-CpG binding domain protein 5)
- MC2R (melanocortin 2 receptor)
- MC4R (melanocortin 4 receptor)
- MECP2 (methyl-CpG binding protein 2)
- MEF2C (myocyte enhancer factor 2C)
- MLLT1 (MLLT1 super elongation complex subunit)
- MT-ND1 (mitochondrially encoded NADH dehydrogenase 1)
- MTOR (mechanistic target of rapamycin kinase)
- NACC1 (nucleus accumbens associated 1)
- NDP (norrin cystine knot growth factor NDP)
- NGF (nerve growth factor)
- NR3C1 (nuclear receptor subfamily 3 group C member 1)
- PAFAH1B1 (platelet activating factor acetylhydrolase 1b regulatory subunit 1)
- PARS2 (prolyl-tRNA synthetase 2, mitochondrial)
- PIGW (phosphatidylinositol glycan anchor biosynthesis class W)
- PLCB1 (phospholipase C beta 1)
- PNPO (pyridoxamine 5'-phosphate oxidase)
- POMC (proopiomelanocortin)
- PPP1CB (protein phosphatase 1 catalytic subunit beta)
- PTEN (phosphatase and tensin homolog)
- RALGAPB (Ral GTPase activating protein non-catalytic subunit beta)
- RARS2 (arginyl-tRNA synthetase 2, mitochondrial)
- SCN1A (sodium voltage-gated channel alpha subunit 1)
- SCN2A (sodium voltage-gated channel alpha subunit 2)
- SIK1 (salt inducible kinase 1)
- SKI (SKI proto-oncogene)
- SLC1A4 (solute carrier family 1 member 4)
- SLC35A2 (solute carrier family 35 member A2)
- SLC6A4 (solute carrier family 6 member 4)
- SORCS3 (sortilin related VPS10 domain containing receptor 3)
- SPTAN1 (spectrin alpha, non-erythrocytic 1)
- STX7 (syntaxin 7)
- STXBP1 (syntaxin binding protein 1)
- TBC1D24 (TBC1 domain family member 24)
- TCOF1 (treacle ribosome biogenesis factor 1)
- TIMM50 (translocase of inner mitochondrial membrane 50)
- TSC1 (TSC complex subunit 1)
- TSC2 (TSC complex subunit 2)
- TWIST1 (twist family bHLH transcription factor 1)
- WDR45 (WD repeat domain 45)
- WDR62 (WD repeat domain 62)
- YWHAG (tyrosine 3-monooxygenase/tryptophan 5-monooxygenase activation protein gamma)

Gene set: Infantile Spasm
Link: https://www.disgenet.org/browser/0/1/0/C3887898
